# Adrenal Hypoplasia, X-Linked

Organism: Homo sapiens
Source: Enrichr library GeDiPNet 2023
Set type: genes associated with a disease
Resource: http://gedipnet.bicnirrh.res.in/

Genes (11):
- NR0B1 (nuclear receptor subfamily 0 group B member 1)
- AIRE (autoimmune regulator)
- NNT (nicotinamide nucleotide transhydrogenase)
- MCM4 (minichromosome maintenance complex component 4)
- MRAP (melanocortin 2 receptor accessory protein)
- NR5A1 (nuclear receptor subfamily 5 group A member 1)
- STAR (steroidogenic acute regulatory protein)
- POLE (DNA polymerase epsilon, catalytic subunit)
- MC2R (melanocortin 2 receptor)
- ZMPSTE24 (zinc metallopeptidase STE24)
- LMNA (lamin A/C)
